Phenotype: resistance to chemicals: normal (1,10-phenanthroline)
Species: Candida albicans SC5314
Database: Candida Genome Database phenotype annotations
Parent terms: is a resistance to chemicals: normal

Genes whose perturbation gives this phenotype (1):
- CDR3 (Cdr3p): overexpression, aneuploid, classical genetics PMID:9393682
